Organism: Arabidopsis thaliana
Source: Gene Ontology annotations
Aspect: biological process
Evidence codes: IMP mutant phenotype

Genes annotated directly (2):
- AT1G09730 (Cysteine proteinases superfamily protein): acts upstream of or within, IMP PMID:27925396
- AT5G40490 (RNA-binding (RRM/RBD/RNP motifs) family protein): acts upstream of or within, IMP PMID:26099751

GO term: positive regulation of short-day photoperiodism, flowering
Any process that activates, maintains or increases short-day photoperiodism, where the response associated with the photoperiodism is flowering. Flowering is defined by the switch from the vegetative to the reproductive phase.
Identifier: GO:0048576
Synonyms: up regulation of short-day photoperiodism, flowering; up-regulation of short-day photoperiodism, flowering; upregulation of short-day photoperiodism, flowering
Parent terms: is a positive regulation of post-embryonic development; is a positive regulation of response to stimulus; is a regulation of short-day photoperiodism, flowering
Regulates: positively regulates short-day photoperiodism, flowering
